Cell type: Activated B cell, Undefined
Species: Homo sapiens
Database: CellMarker 2.0
Cell Ontology: CL:0000236
Tissue: Undefined
Condition: normal

Marker genes (3):
- CD19 (CD19 molecule): company (PMID )
- CD86 (CD86 molecule): company (PMID )
- MHC class II: company (PMID )
